Compound: WAY-388156
Species: Homo sapiens
Database: Probes & Drugs

Targets (5):
- AMPC: biochemical pActivity 5.35
- CYP1A2 (cytochrome P450 family 1 subfamily A member 2): biochemical pActivity 4.55
- CYP2C19 (cytochrome P450 family 2 subfamily C member 19): biochemical pActivity 5.0
- CYP2C9 (cytochrome P450 family 2 subfamily C member 9): biochemical pActivity 8.25
- TGR: biochemical pActivity 4.7
